ZNF507 (zinc finger protein 507)
Homo sapiens, ChEA3 tissue library, colon

Content: genes co-expressed with the factor in samples of this tissue

Co-expressed genes (300):
NAA16, ZNF226, DR1, RSBN1L, OXNAD1, PKN2, FSAF1, DDX20, ECD, SPRTN, CCNT2, CAAP1, BBS1, STAM2, PTPDC1, POMK, MFSD8, GTF2E1, POU2F1, RP11-77K12.1, PIBF1, METTL14, TBC1D31, RP11-244H3.4, ABCC11,
TMED5, CWC22, ATF1, ZFR, RP11-20I23.3, COPS5, RP11-849H4.2, ANKMY1, TCERG1, NDUFC2-KCTD14, ZNF606, EMC4, INTS4, NOL7, NPHP3-ACAD11, ZFP64, SLC29A3, TENT2, ZNHIT6, ZNF346, TMSB4XP4, EXOSC3, METAP1, ANAPC10, DCAF6,
NDUFA7, ARID4B, ATAT1, BOLA3, SDAD1, RP11-561C5.4, GARIN5A, ORC3, PIN1, ISCA1, ZNF232, SOCS4, TTLL4, CDKAL1, SUPT3H, POLR2I, RP11-196G11.1, CTC-487M23.8, AC104532.2, LRRC24, OGFOD1, RETREG3, MARCHF3, RNPC3, ZNF691,
ETFRF1, PEX14, CACUL1, AC011513.3, TMLHE, CCDC7, C19orf53, BFAR, ABHD13, DCAKD, FARS2, OTUB1, RP11-371E8.4, LINS1, DTNBP1, GRHL2, RP11-80H5.5, SPA17, ASCC1, TCHP, F8A3, CUX1, AUP1, PLPBP, MCEE,
ZNF576, TMEM69, DOP1A, TRIP4, CCDC159, MSL2, BLOC1S4, PCTP, UBE2L5, DNAJC15, AC004980.7, RP11-26J3.4, RP4-613B23.5, EIF2B1, GALT, C1orf210, MTRR, SPIDR, PIAS1, CAMTA1, COMMD7, DDX12P, TAMM41, DHX35, AC241585.1,
RPTOR, ATP5PF, ARL6IP6, PSMD10, GSS, UBA5, MRFAP1L1, GCFC2, ZNRF2, TTC17, ZNF767P, MRPL43, ERCC8, COG1, NUDT16L2P, C14orf119, TSLIG1, ZNF45, DFFB, TIGD2, ADGRF3, ARB2A, SLC25A53, PRSS3, CDPF1,
TOP3A, RP5-874C20.8, PDSS2, GOLGA7, PIGF, ZNF706, RNF146, PLPP6, SBDSP1, SH3BGRL3, TRMT11, FPGT, UFM1, C1orf52, CHMP6, RP11-474G23.1, LONRF3, TTC33, SMIM15, IQSEC2, ABHD14B, DPY19L2P3, PIP4K2C, NR2C1, RP11-255H23.2,
YIPF5, PEX16, SLC38A6, METTL15, SYNJ2BP-COX16, GATB, ZNF577, ATP23, NRF1, OST4, HACE1, C12orf43, RAD51B, TMEM143, ATXN1, HAUS7, EIF4G2, PIK3R2, CCL15-CCL14, PDCL3, SLC25A15, BORCS8-MEF2B, COA4, DMAC1, POLE2,
PIK3R4, RP11-449H3.3, NELFE, BRME1, ATP7A, NDUFA12, EWSR1, TBCK, HECTD2, CDADC1, ZNF687, RP1-169K13.3, FOLR2, COPE, GMCL1, ABHD8, WASH3P, PPP1R7, AK8, AIFM2, GPATCH2L, SLC35E2A, TMEM230, CISD1, AL358852.1,
DCUN1D1, SUGT1, ATP6AP1, RP11-977G19.10, GTF3C5, MPV17, MANSC1, C19orf67, OSGIN1, COMMD10, LGALS3, NDUFB6, UBE2E2, TIGAR, DPP8, PIN4, C20orf96, PRR15L, RP11-404P21.8, SNAPC2, C9orf152, GPHN, LAMTOR1, UBR3, RNF5,
COX6C, DAD1, PEDS1, SARNP, SUPT7L, SOX30, STX5, MRPL34, SFXN5, KXD1, SNURF, BTD, RPH3AL, GAL3ST2, SNRNP40, CARINH, DHX36, CXCL14, TAPBP, ZNG1F, RBX1, SQOR, LLPH, CPSF4, NSRP1,
DHX16, ST7L, OGDH, ELP4, PRMT3, DNM3, SRPRB, C10orf95, CYP39A1, PRPF40A, CH507-9B2.1, TMEM187, MORN2, MIF4GD, OLFML3, PMF1-BGLAP, ZCCHC10, NDUFA3, FKBP2, MTERF1, UBQLN4, REEP4, ADRM1, TMEM134, TMEM217
